ELK3
Homo sapiens, Harmonizome dataset JASPAR Predicted Human Transcription Factor Targets 2025

ELK3, ETS-domain protein (SRF accessory protein 2). This gene encodes a member of the ETS-domain transcription factor family and the ternary complex factor (TCF) subfamily. Proteins in this subfamily regulate transcription when recruited by serum response factor to bind to serum response elements. This protein is activated by signal-induced phosphorylation; studies in rodents suggest that it is a transcriptional inhibitor in the absence of Ras, but activates transcription when Ras is present. Alternate splicing results in multiple transcript variants. [provided by RefSeq, Jan 2015] (NCBI Entrez Gene Database, 2004)

Link: https://ncbi.nlm.nih.gov/gene/131096
Set type: transcription factor
Association: target gene-transcription factor associations predicted using known transcription factor binding site motifs
Measurement: association by computational motif search

Genes (1744):
H4C15, SLC39A13-AS1, ISY1-RAB43, CT45A8, H3C7, PPAN-P2RY11, ZNF101, ZNF646, ZNF668, TOMM6, SPATA17, CT45A7, SLC38A1, FRS3, TXN2, ELOF1, CNBD2, MED12, R3HDM4, POTEB3, ZNF514, CT45A10, POLG2, LINC02762, MRPS34,
PRDX5, EAF1, CHCHD2, ANKRD37, VAMP7, ZNF557, MBD3L3, IPPK, PHB2, EMG1, SMIM26, ZNF384, FTHL17, UTP3, OGFOD1, SND1, AURKAIP1, KLHL34, DPM1, MOCS3, SH3BGRL, EIF1AD, TMEM258, FEN1, ZNF341,
PMPCA, ENTR1, MOCOS, MYBL1, NOTCH2NLB, RPS20, CD99, PCDH12, TTR, FAM110A, TMEM107, NDUFA2, LGALS12, DDOST, TRMT112, ARPC4-TTLL3, SOWAHC, SEPTIN10, COX10, SPNS1, UGGT1, CDC27, RSL24D1, OXLD1, CCDC137,
ANKRD42, ISG20L2, CD2BP2, MORN1, GEMIN8, TMEM69, TMEM230, UNC45A, E2F4, SUPT20HL2, STK36, DDHD1, SOCS4, SNX14, GPX1, PROC, MAGOHB, TMEM11, BNIP2, ZDHHC7, SPATA2, BORCS8, SLC25A21, MRPL30, TCEANC,
ZNF564, SFSWAP, KCNMB3, TIMM23, FADS2, VPS72, TRAPPC14, MRPL20, SMUG1, NBPF10, SNX7, DYNLRB2, ZNF334, GIN1, ZNF669, CCPG1, PIERCE2, ATP13A4, STEAP4, PCBP4, SLC1A4, LCA5L, SLC24A1, INTS14, ZMAT3,
USF1, OSBPL6, LDLR, ARHGEF12, SEC22B, UTP18, MARK2, ADAT1, IRF6, MED14, TOR1AIP2, CCDC30, BIN3, POC1A, QSER1, FAM174C, HPS5, VTI1A, BCCIP, CTSZ, PPP1R35, SLC48A1, HADHA, KRABD5, PANK3,
PPIB, MFSD6L, STAMBP, NHSL1, ZNF212, R3HCC1L, SLC25A18, TTF2, DNAJC5, ARL16, SLTM, MECP2, PITRM1, AKAP17A, FAM32A, PPIL3, FKBP2, GRPEL2, XRCC4, TMEM167A, APPL2, PDAP1, UMAD1, MDH2, ZFP3,
RTF2, SF3A3, PRKAB1, LMNB2, TTF1, TADA3, UBL4A, TAF1C, TM9SF3, WDR1, MTRF1L, PEX2, DCTN5, PALB2, PARS2, TAF1A, HSPA4, PIGF, CA13, RBIS, FKBP15, SLC31A1, HOMER2, RAMAC, EXOSC4,
COX5B, WDR24, DDX27, DPP9, TRAF7, EIF4ENIF1, HSPBP1, PRRG2, COPS7A, MORC3, COX17, SNF8, VIPAS39, SMIM15, ALG10B, TPD52L2, SRRM2, UQCRQ, DAXX, PEF1, ALKBH3, GOSR2, SUPT7L, KCNG4, MRPS18C,
GATAD1, FMR1NB, POLR1B, SLFN12, ZDHHC4, PSME2, MSH3, DHFR, HTRA2, ZBED8L, SNRPA1, RBM28, RNF25, PSMD13, SIRT3, NLRP3, ADIPOR1, GTPBP4, CAPZA1, WDR90, IRAK1BP1, NSUN5, BLZF1, ACTA2, TBP,
NAA60, EMC7, PGBD4, PRR14, ZNF518A, NGDN, AP3S1, ATG12, SLC75A1, CYB561A3, MAGEB6, LYSMD1, YDJC, TMED3, KLF18, CST11, CEP95, SENP1, TEX13C, SKAP1, MEF2B, BORCS8-MEF2B, DLL1, ARPIN-AP3S2, MTMR14,
DHX38, RPL29, ELAC2, SNRPD2, PPIP5K2, PSMD7, MRPL17, DPEP2, UVRAG, CDK13, ZNF528, STIL, ARL10, KRABD2, NOC3L, FAM163A, LPXN, KLRG1, DDX49, PCDHA4, POTEF, RPS19BP1, ZC3H18, OSR2, NHLRC1,
NICN1, U2AF1, WBP4, ASMT, TRIP10, CAMKMT, TEX10, PTPRE, IFT54, PET100, FOXL2NB, FOXL2, UQCC4, FBXO38, CFAP73, MOGAT2, CSNK1G1, KIF14, METTL17, PSMC6, VPS4B, BCL11A, DGUOK, PLA2G10, TIMM23B,
VPS16, ATAD2, ZNF45, JKAMP, L3HYPDH, RBM17, CCDC97, GOLGA3, MTR, TMEM116, PRAME, P4HA1, ZNF284, ADO, RANBP3, POTEC, COPS3, SLC35E1, USH1C, ZDHHC14, SUCLG2, ZKSCAN2, RAB5A, EFHB, SAXO2,
EFL1, CCDC18, MCC, CNOT10, PARP1, VCP, CARD16, ACTR2, CDK17, AGER, AKAP9, PLEKHG2, LEO1, RASA3, PDE8B, HORMAD1, VGLL2, CYREN, DCPS, NOL10, PNMA5, FAM221A, POLR1D, CHEK2, NR4A2,
SMOX, H2BC4, GOLGA2, SH3BP5L, ESYT2, LRRC75A, FCMR, ING1, POTEG, TPM4, SEZ6L, FAAP100, OSER1, TMEM222, BBIP1, NOP16, SEPTIN7, WDR83, DEPDC4, DMWD, ZNF865, ZNF775, PUS7L, FOXRED1, SRPRA,
PTCHD3, TMEM74B, DDX53, SLC25A38, ADAMTS7, ADGRF3, CSE1L, RPRD1A, BRD9, TRIP13, ZNF169, ATP2B4, ERAP1, IL27, ROBO3, FANCD2OS, ZNF148, YAP1, TSLIG1, RBBP4, HSD17B14, SART3, MBTD1, MINDY4B, TRMT2A,
C1QTNF5, GCC1, ABHD8, LRP10, PHF7, ITGA7, DCP2, TRIM15, MUS81, CDC25B, CENPB, FAM149B1, STK31, CCM2, TNFRSF1A, GCA, PGGT1B, H2AC11, PRKD3, NCK2, CDKL5, KCNH8, MMP12, NTAN1, ATP5PF,
COL22A1, MVP, FGF20, EIF4A1, RIC3, MMAB, ACSL4, PDE8A, USP3, SRSF2, S100A13, MAGEL2, RNF31, HDAC11, TTC33, KRTAP26-1, YJU2, ARL4C, CALHM1, ZNF562, GLYAT, KRT85, YARS2, FAM90A10, YWHAZ,
FBXW2, C2CD4A, SMCR8, IARS2, CXCL16, PLEKHD1, FIBCD1, RPL32, SH3RF1, MARCHF11, NOL4L, DNAAF2, TAF11L7, TAF11L6, TAF11L3, TAF11L4, ADAM29, ZEB1, ROM1, SNAI3, MLLT11, MPHOSPH9, ZP2, SOCS3, MACIR,
B4GALT5, SS18L2, BCL7C, OSTC, PPP1R12C, ZNF641, ENTREP1, GYPE, CORIN, GPR152, CABP4, PLEKHG7, TMEM80, KRT8, GOLT1B, RECQL, SRGAP2, HAVCR2, ITK, GLRA3, NTRK2, EIF3K, MAP4K1, ISL2, PCDHGA4,
RAB29, EPHA2, UROS, SERPINB1, ZNF213, ARHGAP19, CT45A5, PRKCA, TMEM225, PRKCSH, MMADHC, NHP2, IL2RA, PSD4, GRIK5, IL37, STAG2, PCDH20, USP37, CNOT9, DCLRE1B, CDH4, KRABD1, NDUFA12, RAB32,
UBA6, LGMN, OAZ1, JSRP1, MIPEP, EIF5B, HARBI1, CPAMD8, PIGS, ZNF260, MRPL55, MALL, ATXN7L3B, ITGAE, ASPHD2, LY75-CD302, CCDC14, ICAM3, CHRM5, GPR39, OR56A5, FILIP1, VPS13D, IVL, RNF144B,
MINDY3, THAP10, DMAP1, MPZL3, ERBB2, TAF1L, VPS52, RPS18, ZNHIT1, STYXL1, NSUN3, DHFR2, DHPS, DGKA, ARIH2, TMEM161B, PPP1R15B, ZNF787, MPLKIP, ADPRS, SLC25A32, PRR3, CZIB, TNPO3, EXOC5,
PYCR2, MUL1, UBXN2B, H2BC12, NXT2, ITGB1BP1, CFAP298, CFAP298-TCP10L, PNPLA4, IL5, DDX56, EDRF1, ATXN2, TSNAX, CLCN6, MTHFR, ANGPTL6, OSGEPL1, NIF3L1, NSUN6, ARL5B, HELQ, ZNF12, GTF3C2, CYB561,
NUDT21, SENP7, GZF1, SLC34A1, AVL9, SDF2, HIPK1, ATP5PD, FAM228B, SF3B6, SLC26A11, ASB6, MED18, FKBP1A, LIPT2-AS1, ZNF653, DHX34, PIK3C3, PPP4R4, GDF9, ZNF596, FBXO3, MKRN3, ARID2, CARS1,
ACAA1, POM121C, PPP4C, ANXA4, UBE2N, ZNF581, ZNF580, ODAD3, NMBR, VTA1, DIABLO, INO80B, MRPL40, CPT2, AUP1, PCED1A, ULK4, NUDT1, MRM2, PSEN1, CKS1B, PDCD11, ATP5MK, UNC50, COA5,
ZFP92, AP1S2, SNRPD3, GUCD1, PTER, UFD1, ZNF124, THAP7, RPS14, NOP53, NCBP1, HCAR3, TRAPPC10, SNRPG, AZIN2, MRPL54, ICE2, TOE1, GCC2, TRIM21, MAP3K13, ZNF414, RFNG, IL20RA, NFS1,
ROMO1, RTL8A, N4BP2, IL17RA, BUD31, MTERF4, METTL25B, CFAP61, PLXNB1, SYF2, GTF2A2, CMC4, BRCC3, NAA10, ARHGAP4, SERPINA9, RMP64, RPP21, DTD1, HARS1, DNAJC19, VPS25, HEATR5B, ARHGAP42, PRKAG2,
CPSF7, SDHAF2, ATP7A, PGK1, TEX22, PARK7, STEEP1, PCDHGB2, SCFD2, DEPDC1B, IMPA1, PAQR9, TXNL4B, CENATAC, GATD3, AKT1S1, CPT1B, CDCA8, AIRIM, EIF3J, THADA, STK4, TBC1D15, NECAP2, SLC38A10,
ZFHX2, HOXB7, TRMT6, ZCCHC9, HELB, OST4, GPBP1L1, CCDC122, IMMT, GOLPH3, GPATCH2L, ST6GALNAC4, REXO4, RAD23A, MLYCD, POLR2D, POC1B-GALNT4, ZNF768, MRPL23, POP5, ZFP91, GFM1, FBXO22, TPGS1, UBP1,
SMG5, CEACAM18, SF3A2, RPS4Y1, FBXO8, TATDN1, RNF103-CHMP3, YTHDF3, IMPDH1, BLOC1S4, MEIS2, NUP54, NME7, NAGPA, LRRN1, RBL1, MAN2C1, TCP1, GTF2H2, MIER1, DNAI4, GAL3ST1, GPATCH11, TMUB2, RPL13A,
SCRN3, CIRSR, RAB3GAP2, BMPR2, SETX, POLDIP3, ZNF483, BZW2, PLD3, ZCRB1, XAB2, SLC2A1, SMIM44, EN1, MYCBP, KNOP1, SERPINA2, ATP5F1B, EOLA2, BLM, NQO1, ADCY5, BBLN, MRPL24, DNAJC28,
STIM2, RBM19, MAPKAP1, CGN, CCZ1B, ANKHD1, SPTLC2, MRPL53, ZNF324, SYCP2, COQ4, TRUB2, ABCB9, ZBTB6, RPS6KC1, CCDC171, NUP50, ALKBH8, ZNF136, CHID1, TFIP11, MCL1, NUP43, PRSS50, ADPRM,
ZNF83, FAM24B, HDDC2, TRIO, CBX8, CC2D1A, BRME1, MRGPRG, ASPSCR1, GPR63, YIPF3, INTS6, RAB18, CPTP, INTS11, PFKM, KIAA2013, CDKN2AIP, TUBGCP5, RCOR2, PREPL, TFB1M, NEK7, PHF21B, BORA,
MZT1, CAMTA1, FBXO32, ATP6V0A2, NT5C, ZNF496, MRPL33, DZIP3, CIP2A, TM6SF1, ETFB, TUBGCP6, HSPB8, INTS4, NUDT5, CDC123, SHCBP1, RCL1, NPAS3, SMURF2, TAF2, NLRP13, MLXIPL, TMEM35B, MED6,
HCCS, MB21D2, SACK1G, UXT, IFNA13, ZNF335, TNRC6C, TRIM16, ACOT13, TDP2, STARD3, MTG1, OR9K2, TMED5, ZBTB3, OLFML2A, DACH2, PDPK1, CSNK2A2, SLC35D3, SPATA1, SPI1, POGK, RBMY1F, RBMY1E,
RBMY1D, TBC1D10A, TCF23, ATF6B, SIRT5, NOL6, PDCD6, PIP4K2B, GRK5, GTF3C3, MLKL, CCDC136, FOXN2, MBOAT7, UCK1, GSKIP, ATG2B, RFC2, IER3IP1, FBXL15, AKAP8, ZNF227, SLCO1B1, FBXO48, APLF,
WASHC3, SERPINI2, TXLNA, NLRP2B, MYH7B, PRNP, GTF2A1, RASGEF1C, ASF1B, ISYNA1, ESRP2, CABYR, SSR2, MBD4, CRYGB, COMMD8, PXMP4, GAPVD1, SNX19, HPS3, NDUFA1, RNF113A, ATP9B, PRDX2, MED26,
ABCB6, LIAS, RPL9, ANKRD44, CIMAP1D, SPATA6, RNASEH2C, TCTA, GTPBP8, CTAG1B, KIF5C, OTUD1, PLIN4, MYO9B, HAUS8, TMEM175, GAK, HPDL, MTMR9, UBE2Z, CLTRN, SEC31A, FAM120AOS, FIZ1, SLC20A2,
PRSS56, YTHDC2, TOR3A, ADAM17, ITPKB, STAU1, DET1, GPATCH2, ZNF627, GRID2IP, IZUMO2, FBXO33, CCT2, METTL5, CTDP1, ZZEF1, PARPBP, NUP37, DLEC1, HSCB, ADORA2B, MISP3, TTC23, PSMB5, EXD3,
ATP11A, NOXA1, CTBP1, APRT, PRP4K, TOMM40, KCNA10, VRTN, ABCD4, PMEPA1, ZIC1, MOSPD3, CCDC40, RB1, FBXO44, CXCL8, ZNF597, DUSP6, ENO3, GPR174, SETD2, REC114, CYB5A, RPS3A, RAX,
FCRL1, GABPB1, MRM1, PIGB, DEK, TONSL, LZTR1, SPAST, TMEM126A, RPE, RXRB, ATP6V1H, PDCD7, ADSS1, ACAD8, OPHN1, LRIG3, METTL24, TSPAN9, ANKRD17, VHLL, AP3M1, AK1, FTCDNL1, LPL,
ITGAV, RFC4, RABL3, STPG2, PON3, ARMC12, ASCL1, NDUFB1, SPATA25, DEPTOR, CNOT7, NACC2, PCBP1, HCAR2, ACP7, POLR1A, APPBP2, BAG4, LSM1, PFN2, BNC1, DUXB, DUSP12, HERC2, GSTA4,
PHKA2, OR5V1, AP1G1, SLC22A3, HIGD2B, BBS4, RABL6, ZNF419, TTC31, RFPL3, STXBP2, EIF3G, POTEB, TAX1BP1, FEM1C, DMBX1, POTEI, ZNF2, UHRF2, MANEA, SLC12A2, LILRB4, PTGR3, KLHL11, MINDY4,
CARD6, TCP11L2, TIMM10, SLC35F6, CENPA, CPHXL, DSCC1, SCGB1A1, PDPR, NPEPPS, IL36R, NCSTN, COPA, OR4N2, ZFP36L2, TUT7, ALG8, CSNK1G2, COL4A6, ZNF688, CTDNEP1, GAS2, FANCF, SLIT3, HS3ST4,
CD248, MYO10, SEC14L3, DAAM1, INCENP, ETS2, KRT12, NAXD, HSD11B2, CIDEA, SERPINI1, PDCD10, ZNF436, H2AX, TP53INP1, REPS1, GGCT, MOAP1, LYSET, AGFG2, WDHD1, ZBTB49, VCPKMT, HIGD2A, RFPL4B,
EPHA1, NR5A1, CNOT4, SLC25A44, LRP3, FBXO21, TNFRSF18, KCTD13, RAPGEF5, ZFAND4, ZNF154, AP1G2, GSPT2, DEDD, TIPRL, NOLC1, SNRPA, CARNMT1, SRP68, NME6, STARD3NL, MLLT1, FBXO31, SFR1, ZNF841,
ZNF432, SH3BP1, ZNF133, PSME4, CCNYL1, NUDT4, KHDC1, ATP13A1, TYW3, RAET1E, GNPDA1, GPATCH4, ARHGAP30, DDX39B, ZNF616, PTPN12, ANG, B3GAT3, AVEN, SMPDL3A, MYO18A, ADAM30, PCNP, PTBP3, SIPA1L3,
CNOT2, LIF, SUGT1, APEX2, ADCY8, PTK2, LGALS7B, SLC49A3, DHX36, VCPIP1, PCP4L1, KRT2, TRIM29, DHRS3, REPIN1, HMMR, NUDCD2, ACKR2, HIGD1A, RRP15, ADAMTS17, SZT2, MED8, SIX2, NHEJ1,
KIR3DL1, PIK3CB, TF, KATNB1, CDYL, SORCS1, UBE2A, EOGT, FUCA1, FAM90A19, PSMB8, PUM2, ATP6V0B, TRIQK, ERGIC3, NBPF14, ENO4, CPEB1, MDM2, MIDN, ARSJ, DUSP19, RAB6A, KANSL1L, ZNF57,
MFGE8, GPR6, ERGIC2, RGS7, OR5H1, CC2D1B, SLC1A5, TYRO3, NPBWR2, PHRF1, EMC6, TAX1BP3, PHOX2B, TAF11L13, CCDC83, EFCC1, ZNF354A, SLC4A7, PLK4, ANKH, SSU72L6, PPIC, THBD, EIF4A3, PLEKHG6,
GOT1L1, CCDC82, JRKL, THOC2, CLTC, NIFK, DDB2, MMRN2, SINHCAF, CCT4, PTP4A2, TYW5, TACO1, F2RL3, AMMECR1L, CES2, CIAO2B, PPHLN1, YAF2, IGF2BP2, CASP4, EML3, HASPIN, SYPL1, POFUT3,
SLC35F5, RPL6, SERTAD3, KDM4D, CWC15, NUDT13, ABHD15, CDKL4, ADAP2, TEFM, EEF1D, CARD9, ATAD3A, NPY2R, CARMIL1, AKR7L, ZNF208, MRFAP1L1, ARHGAP11B, ARHGAP11A-SCG5, GMFB, CRAMP1, ACTR1B, ZNF462, LRRC38,
SLC26A6, MCUR1, COL25A1, CA6, HECTD1, ASXL1, CLN3, ZC3H4, CPNE4, SCN4A, VWA5A, DPPA2, FANCM, SOWAHB, ZC2HC1A, SERF2, FBXL17, PLCD1, CCNE1, RSRC1, TRIM43B, GPR87, UBE2L6, ADAM23, USP51,
TMEM253, KLF11, TGFBR1, COX7C, NAIP, MPG, RDM1, TUT4, ENG, NAV1, HFM1, GABBR1, IL13RA2, MAPRE2, MCPH1, USP4, TACR2, PPARG, CARD10, AREG, MSX1, HEXIM1, OR4F17, PKP2, ADAMTSL3,
CSTF2T, MAN2B1, TRIB1, CREB1, PTGES3, TRIM49D2, SRF, OR52A1, TIAL1, CDC50A, RMC1, MORN3, ADORA3, DAZAP2, SUCLG1, LENEP, CTDSP1, COX7A1, NME5, SHMT1, P2RX5, DTNBP1, TTC39A, ACTN1, ZFYVE9,
THUMPD3, CLOCK, SDE2, MYH11, LBHD2, SP9, AARSD1, GTF2IRD2B, ZNF790, MFF, ZNF70, TOP1, SLC16A9, RPUSD3, LRP2, TLR1, TLR6, TCIM, ACTRT2, FBXO24, GTF2H1, GPR37, MANBA, FAM90A1, TAAR5,
BRWD3, SIM2, PGP, RGPD5, GCHFR, ARMCX2, CLIC1, SULT1C4, FBXL19, ZNF347, MITD1, TMEM235, CRYL1, PABPN1, TAF10, SMR3A, MAU2, BARD1, ILDR1, IGBP1, NOD1, MBNL2, KRTAP20-3, CEP131, DEPDC7,
ZNRD2, ZFAND6, NXF1, MUSK, DPH3, OXNAD1, KANSL2, B3GALT6, NUDT3, TMED9, PDHA1, DHX35, MGMT, CPT1C, ABRAXAS1, DNAJC15, ARPC3, TRAPPC3L, GET3, MOSPD1, SYNGAP1, POLR1G, ZNF571, ATP5F1E, ELOVL5,
TBCB, VPREB3, ARPC5L, RPL35, TOP3A, NPDC1, TPBGL, LBHD1, YPEL5, ELANE, TUT1, STAC, PANO1, CPQ, TCEA1, ANKUB1, F2R, LAPTM4A, LSM10, HAO2, TTLL9, DUSP15, GOLGA6L10, TRAF4, JPH4,
NFIB, RGL4, KRTAP4-3, TEX13B, IKBKE, OR6C2, CR1, SLC16A3, NEDD4L, CDADC1, INO80C, TBCCD1, QKI, TPPP2, GJB7, FYCO1, DCAF4L2, SGK3, AGA-DT, PTPN3, PALM2AKAP2, SYN3, HPSE2, ZSCAN30, HSPBAP1,
ADAT3, SCAMP4, ASXL2, DBNDD2, PGM2L1, SASH1, TMEM276, PLD4, SLC25A34, CCDC69, PAM16, GIGYF2, EDDM3A, PEDS1, CALHM6, LAG3, SIGLEC1, STK24, CFAP251, COG2, ARHGEF2, ACAD10, C6orf89, GK, OTULINL,
MYCBP2, GPR180, INHA, CCNI, TPTE2, PIGU, HS6ST3, BFSP1, DSTN, NCAPG, BICDL1, RANBP1, PRPF8, SLC25A2, GPS1, HS1BP3, CAMK2B, PCDHGB5, BRIP1, CCNA1, ZNF160, SMIM10, ATG13, ELOB, ADAMDEC1,
TSPY10, ETNK1, FNBP1L, BOLA1, H2AC21, ZBED3, DUSP18, TGIF2LY, TGIF2LX, PPIL1, ITGB3BP, ORC5, HGS, TUBG1, DNAJB11, IL17RD, SERINC3, GPR34, RNF139, LIN7C, SHBG, NVL, GJD4, TMC6, TCEAL8,
USP6NL, GPBAR1, TOP2A, TCEAL1, PIWIL2, HMHB1, PKD2L1, TMPRSS13, RFX4, ZNF7, SEMA6D, GID4, ATPAF2, CIMIP4, WWC3, TARBP2, RER1, EXOC1, MLIP, PICALM, SNX6, PDZD2, FAM47E-STBD1, PIMREG, PCDHB15,
CECR2, MCM10, RAB1A, TAMM41, CTXN3, SPATC1, RFT1, FGD2, HNRNPH2, ANKRD35, ESF1, RNF7, GRAMD1A, UNC5D, LRRC73, MBTPS2, CHCHD4, TMEM43, SLC26A8, CARMIL3, ZNF541, ARHGEF7, FGG, SLPI, CWF19L2,
GALNT15, KLRC1, GOSR1, ZNF679, DRC11L, SACK1A, KRTAP5-2, UFM1, RIMKLA, MSGN1, OR2AE1, OPA3, SF3B4, OR10W1, LPP, HJV, LDHD, C1QBP, IL7, ARPP19, KIF2C, NSMCE3, BUB1B-PAK6, COMMD3-BMI1, AGAP6,
SHISA3, SUB1, PGAP1, AGGF1, FAM53C, CCNT2, C3AR1, IREB2, CT83, ZNF345, WDR5B, OR2M7, CCL23, AFF1, PTH2R, EFHC1, PAQR8, CLDND1, GPR183, SRBD1, RHOT2, OGFOD2, TIGD1, EIF4E2, RABGEF1,
TMEM186, BOD1L1, NOM1, CHERP, B9D1, MDM4, SLC35H1, NFX1, UBXN6, ERMARD, ERVK3-1, DYNLT2, MTG2, SUDS3, TAF1D, MED17, PAFAH1B2, CPSF3, PLCXD1
